Persistent Truncus Arteriosus
Homo sapiens, Enrichr library GeDiPNet 2023

Set type: genes associated with a disease
Resource: http://gedipnet.bicnirrh.res.in/

Genes (23):
ARVCF, BCR, COMT, CRKL, DLL4, GATA6, GJA5, GJA8, GP1BB, HIRA, JMJD1C, MAPK1, NEK8, NKX2-5, NKX2-6, PLXND1, PUF60, RREB1, SEC24C, SEMA3C, TBX1, TMEM260, UFD1
